Organism: Drosophila melanogaster
Source: FlyEnrichr library GO Biological Process GeneRIF
Set type: genes linked to the term through PubMed papers that mention both

Genes (25):
- Debcl (Death executioner Bcl-2)
- CkIIbeta (Casein kinase II beta subunit)
- BEAF-32 (Boundary element-associated factor of 32kD)
- cos (costa)
- lz (lozenge)
- gcm (glial cells missing)
- smo (smoothened)
- Nf-YB (Nuclear factor Y-box B)
- Mad (Mothers against dpp)
- Gli (Gliotactin)
- zen (zerknullt)
- ush (u-shaped)
- aPKC (atypical protein kinase C)
- repo (reversed polarity)
- CkIIalpha (casein kinase IIalpha)
- Stat92E (Signal-transducer and activator of transcription protein at 92E)
- eIF4E1 (eukaryotic translation initiation factor 4E1)
- ci (cubitus interruptus)
- Mlf (Myelodysplasia/myeloid leukemia factor)
- bnl (branchless)
- zld (zelda)
- hh (hedgehog)
- brk (brinker)
- srp (serpent)
- hyx (hyrax)

Gene list: positive regulation of DNA-binding transcription factor activity (GO:0051091)
